# MP_ABNORMAL_PROSTATE_GLAND_VENTRAL_LOBE_MORPHOLOGY

Organism: Mus musculus
Source: MSigDB 2026.2.Mm, Mammalian Phenotype Ontology

any structural anomaly of the rodent prostate lobe that is located below the ventral aspect of the bladder neck

Members (13):
Akap12, Ar, Cyp19a1, Ghr, Hoxa13, Hoxb13, Hsd17b3, Msmb, Nkx3-1, Nog, Plag1, Prl, Prlr

Exact source: MP:0009380
